Organism: Homo sapiens
Source: Harmonizome dataset PID Pathways
Set type: pathway
Association: protein-pathway associations from curated pathways
Measurement: association by literature curation

Genes (35):
ADAP1 HGF ARAP2 MET GNA14 CYTH3 ACAP2 ARRB2 SRC GIT1 ITGB3 NCK1 ADRB2 FBXO8 ITGA2B EPHA2 EGFR IPCEF1 USP6 PXN GNA11 ARF6 ARRB1 GNA15 CYTH2
IQSEC1 GNAQ ACAP1 TSHR AGTR1 KIF13B EFNA1 EGF GULP1 LHCGR

Gene list: Arf6 signaling events
Link: http://public.ndexbio.org/#/network/3b3d91b8-618a-11e5-8ac5-06603eb7f303
